Organism: Drosophila melanogaster
Source: Gene Ontology annotations
Aspect: biological process
Evidence codes: IBA biological aspect of ancestor

Genes annotated directly (3):
- PolA1 (DNA polymerase alpha subunit 1): involved in, IBA
- DNAlig3 (DNA ligase 3): involved in, IBA
- DNAlig1 (DNA ligase 1): involved in, IBA

Further genes annotated to more specific terms (1):
Dna2

GO term: lagging strand elongation
The process in which an existing DNA strand is extended in a net 3' to 5' direction by activities including the addition of nucleotides to the 3' end of the strand, complementary to an existing template, as part of DNA replication. Lagging strand DNA elongation proceeds by discontinuous synthesis of short stretches of DNA, known as Okazaki fragments, from RNA primers; these fragments are then joined by DNA ligase. Although each segment of nascent DNA is synthesized in the 5' to 3' direction, the overall direction of lagging strand synthesis is 3' to 5', mirroring the progress of the replication fork.
Identifier: GO:0006273
Parent terms: is a DNA strand elongation involved in DNA replication
Child terms with annotated genes: DNA replication, Okazaki fragment processing (2)
